Organism: Homo sapiens
Source: Alliance of Genome Resources disease annotations
Evidence codes: IAGP association of genotype and phenotype; IEA electronic annotation

Associated genes (3):
- CDK7 (cyclin dependent kinase 7): implicated via orthology, IEA based on KIN28 (Sce)
- TEK (TEK receptor tyrosine kinase): implicated, IAGP
- LTBP2 (latent transforming growth factor beta binding protein 2): implicated, IAGP PMID:19361779; IAGP PMID:19656777; IAGP PMID:28384041; 2 more

Further genes annotated to more specific terms (4):
TYR, LRP2, FOXC1, CYP1B1

Disease: primary congenital glaucoma
A glaucoma that is characterized by damage to the optic nerves that reduces peripheral vision and leads to blindness, has material basis in mutation in the MYOC gene and appears before the age of 5 without other associated abnormalities.
Identifier: DOID:0050593
Parent terms: is a monogenic disease; is a physical disorder; is a glaucoma; is a Hereditary Eye Diseases
Child terms with annotated genes: buphthalmos (4); hydrophthalmos (4)
